Organism: Canis lupus familiaris
Source: Gene Ontology annotations
Aspect: molecular function
Evidence codes: IEA electronic annotation

Genes annotated directly (3):
- AMPD1: enables, IEA
- AMPD2: enables, IEA
- AMPD3: enables, IEA

GO term: AMP deaminase activity
Catalysis of the reaction: AMP + H2O = IMP + NH4+.
Identifier: GO:0003876
Synonyms: adenylate deaminase reaction
Parent terms: is a adenosine-phosphate deaminase activity
